Organism: Dictyostelium discoideum
Source: Gene Ontology annotations
Aspect: molecular function
Evidence codes: IBA biological aspect of ancestor; IEA electronic annotation

Genes annotated directly (3):
- glb2 (glycoside hydrolase family 35 protein): enables, IEA; IBA
- glb1 (glycoside hydrolase family 35 protein): enables, IEA; IBA
- DDB_G0281313 (hypothetical protein): enables, IEA

GO term: beta-galactosidase activity
Catalysis of the hydrolysis of terminal, non-reducing beta-D-galactose residues in beta-D-galactosides.
Identifier: GO:0004565
Parent terms: is a galactosidase activity
